Gene set: 17880687-TableS3
Species: Homo sapiens
Database: Harmonizome dataset GeneSigDB Published Gene Signatures
Study: PMID:17880687
Link: http://genesigdb.org/genesigdb/signaturedetail.jsp?signatureId=17880687-TableS3
Set type: PubMedID
Association: gene-PubMedID associations by PubMedID of publication reporting gene signature
Measurement: association by data aggregation

Genes (1001):
AAK1, ABCA1, ABCB8, ABCD1, ABCG2, ABTB3, ACKR1, ACKR3, ACOX1, ACSL3, ACSL4, ACVR2B, ADA, ADAM1A, ADAM23, ADAMTS1, ADAMTSL4, ADCY3, ADGRA2, ADM, AFF3, AFG3L1P, AGL, AHCYL2, AHSP,
AIFM2, AK4, AK4P3, AKAP7, AKNA, ALS2, AMER2, AMIGO2, AMOTL1, AMOTL2, ANKRD16, ANKRD18A, ANKRD6, ANOS1, ANXA11, AOX1, AP1S2, AP3B2, APBA2, APBB2, APOBEC3G, AQP11, ARHGAP23, ARHGAP26, ARHGAP29,
ARHGAP44, ARHGAP8, ARHGEF5, ARID5A, ARV1, ASNS, ASRGL1, ATOH8, ATOSA, ATOSB, ATP1B1, ATP5F1E, ATP6V0A4, AXIN2, B3GALT5, B3GAT1, B3GNT2, B3GNT5, BAALC, BACH2, BAMBI, BCL2L1, BCL2L14, BCL6, BCOR,
BEND3, BEND7, BLNK, BLVRA, BMF, BMP4, BOK, BRI3, BRINP1, BTG2, BTG3, C14orf132, C1orf94, C2CD2, C6orf141, CA11, CA2, CA5BP1, CACNA2D3, CADM3, CALB1, CALD1, CAMK2N1, CAPN15, CARD10,
CAVIN3, CBX3, CBX4, CBX7, CCDC136, CCDC69, CCDC85B, CCDC85C, CCKBR, CCND3, CCNDBP1, CCNE2, CD200, CD44, CDADC1, CDC14B, CDC42EP3, CDH9, CDK17, CDK18, CDK6, CDKN1B, CDS1, CDX2, CEBPD,
CEP70, CERKL, CFTR, CGN, CHDH, CHN2, CHRM3, CHRNA5, CHST4, CHST6, CIRBP, CKMT1A, CLDN10, CLDN2, CLDN6, CLDN7, CLEC4D, CLIP1, CLIP2, CLK1, CNR1, CNTN2, CNTNAP2, CNTNAP3B, COCH,
COL22A1, COL27A1, COL4A1, COL6A1, COL6A2, COL9A3, CORO2A, CORO6, COTL1, CPEB4, CPLX2, CPT1A, CRABP2, CREB3L1, CRIPTO3, CRLF1, CSMD2, CSRNP1, CSTF2T, CTAGE8, CTBP2, CTH, CTHRC1, CXCL14, CYCS,
CYP1A1, CYP1B1, CYP26A1, CYP26B1, DAB1, DACH1, DACT1, DACT3, DAGLB, DBNDD1, DCAF1, DCLK1, DCPS, DCX, DDX17, DDX25, DDX31, DEPTOR, DGKQ, DHRS3, DHX32, DIDO1, DIRAS3, DLC1, DLX2,
DLX5, DMRT1, DNAJB5, DNM1L, DOCK5, DOCK6, DPP6, DPPA3, DPYSL3, DRAXIN, DSP, DUSP10, DUSP5, DUSP7, DUSP9, DYNC1I1, DZIP1L, EBF3, EDN1, EFS, EGFR, EIF3B, EIF4B, ELF4, ELOVL6,
EME2, EMILIN2, ENC1, ENO3, ENPP1, ENPP2, ENTREP1, EOMES, EPB41, EPB41L1, EPB41L2, EPB41L4B, EPCAM, EPHA1, EPHA2, EPHB3, ERBB2, ERBB3, ERCC4, ERI1, ESYT3, ETS1, ETV6, EVA1C, F2RL1,
FABP7, FAM107B, FAM110B, FAM110D, FAM124A, FAM124B, FAM13A, FAM174B, FAM20C, FAM3A, FANCA, FASN, FAXC, FBLIM1, FBLN1, FBN3, FEZ1, FGD4, FGD5, FGF2, FHL2, FJX1, FKBP5, FLNB, FLNC,
FLRT2, FNBP1, FNDC5, FOS, FOXA3, FOXN4, FOXO4, FOXO6, FOXP1, FOXP4, FRAT2, FUT1, FXYD6, FZD10, FZD5, FZD7, GABBR1, GABRB2, GAD1, GALNT12, GALNT14, GALNT2, GALR2, GAS2L1, GAS7,
GATA3, GCFC2, GCNT2, GDNF, GFPT2, GHR, GINS4, GLI2, GLRB, GLS2, GLT1D1, GNAO1, GNG2, GNG3, GNG4, GOLGA1, GOLGA8A, GPC6, GPM6B, GPRC5A, GRB14, GREB1L, GREM2, GRTP1, GSDME,
GSE1, GULP1, H2AC25, HABP4, HAPLN4, HAS2, HAS3, HCN4, HDAC9, HECA, HEG1, HES1, HESX1, HIVEP3, HK2, HLA-DPB2, HMCN1, HMOX1, HNF1B, HNRNPA1, HNRNPD, HNRNPH3, HNRNPU, HOMER3, HOTAIRM1,
HOXA1, HOXA2, HOXA3, HOXA5, HOXB1, HOXB13, HOXB3, HOXB4, HOXB5, HOXC4, HOXD3, HOXD4, HPCAL1, HS3ST3B1, HSD17B11, HSD17B6, HSP90B1, HSPA13, HSPB8, HTR1D, HTR7P1, HTRA1, HUNK, ICA1L, ICMT,
ID2, IER5L, IFI16, IFIT5, IFITM1, IFT22, IGDCC4, IGFBP6, IGSF5, IGSF9, IL4R, IL6ST, INA, INAVA, ING5, INHBB, INO80D, IQGAP2, IRX2, ISYNA1, ITGA4, ITGB8, ITIH5, ITPK1, ITPR2,
JADE1, JADE3, JPH1, KANSL3, KAT2B, KAT7, KAZN, KCNE3, KCNG1, KCNJ4, KCNN2, KCNN4, KCNQ2, KCNQ4, KCTD20, KDM2B, KDM4A, KDR, KHNYN, KIF1A, KIF21B, KIF26B, KIFAP3, KIZ, KLF13,
KLF3, KLF4, KLF7, KLHDC7A, KLHL24, KLHL29, KLHL4, KLHL7, KLK13, KLRG2, KMT5A, L1CAM, LAMB1, LAMC2, LARP1B, LCA5, LDLRAD4, LEFTY2, LEMD1, LFNG, LGR4, LHFPL4, LIMCH1, LIMK2, LIN7B,
LMCD1, LMO3, LNX1, LPIN1, LPP, LRAT, LRATD2, LRMDA, LRP8, LRRC34, LRRC4, LRRC8A, LRRFIP1, LRRK1, LRRN1, LRRN2, LTBP3, LYPD1, M6PR, MACC1, MACF1, MAFF, MAGI2, MALAT1, MAML2,
MAP3K5, MAPK12, MAPKAPK2, MARCHF4, MARVELD2, MARVELD3, MATR3, MCHR1, MDK, MDM2, MECOM, MED13L, MEGF10, MEIS1, MEIS2, MERTK, METRN, METTL8, MGST2, MIAT, MICAL1, MID1, MID1IP1, MIDEAS, MINDY2,
MIR1182, MIR135A2, MIR17HG, MIR205, MIR22HG, MIR367, MIR9-2, MMP15, MMRN2, MOB3B, MPC2, MPP2, MPZL3, MRAP2, MRAS, MRPS6, MRS2, MSX2, MTAP, MTARC2, MTCL1, MTSS1, MYCT1, MYD88, MYLIP,
MYO5B, MYO5C, MYOM2, MYRFL, NAALAD2, NANOS1, NASP, NATD1, NAV1, NBPF15, NBPF20, NCAM1, NDRG2, NEAT1, NEFH, NEURL2, NEURL3, NFIA, NHS, NIBAN2, NID1, NINL, NIP7, NIPAL3, NKX3-2,
NLGN4X, NMU, NODAL, NPHP4, NPPB, NR2C1, NR2F6, NR3C1, NR6A1, NRIP1, NRK, NRP1, NRP2, NTM, NUAK1, NUCLEOLIN, NUDT4, NUP107, OAZ2, OGG1, OLFM1, OLIG1, OR2A9P, PABPC1L, PALM2AKAP2,
PALS2, PANX1, PARP8, PAXBP1, PBX1, PCBP2, PCDH11X, PCDH17, PCDH19, PCDHAC2, PCED1B, PCNX2, PDE10A, PDGFB, PDGFRA, PDGFRB, PDK1, PDLIM1, PDLIM2, PDZD2, PDZD4, PEAR1, PEG10, PEX5L, PGPEP1,
PHACTR2, PHC1, PHKA1, PHLDA2, PHYHD1, PIK3C2B, PIM2, PIP4P2, PITPNC1, PKIG, PKP2, PLAG1, PLAGL1, PLCG2, PLEKHA2, PLEKHA5, PLEKHA6, PLEKHB1, PLEKHG4B, PLEKHO2, PLIN2, PLP1, PLP2, PLPP3, PLPP4,
PLPP6, PLXDC2, PLXNA1, PLXNA2, PMAIP1, PNPLA3, POLE, POLR3G, POU2F1, POU3F1, PPFIBP2, PPIA, PPM1D, PPM1L, PPP1R13B, PPP1R15A, PPP1R1A, PPP2R3A, PPP6R3, PPT2, PRAC2, PRDM14, PREX1, PREX2, PRICKLE1,
PRIMA1, PRKCH, PRKCQ, PROK2, PROM1, PROSER2, PRRT3, PRSS1, PRSS23, PRTG, PRUNE2, PRXL2A, PSTK, PTBP2, PTGR3, PTPRG, PTPRO, PTPRU, PTPRZ1, PURA, PYCARD, PYCR2, RAB11FIP1, RAB12, RAB15,
RAB38, RAB3B, RAB3GAP2, RABGAP1L, RAP2C, RAPH1, RARA, RARB, RARG, RARRES2, RASA3, RASD1, RASGRP2, RASL11B, RASL12, RASSF8, RBFOX3, RBM20, RBM25, RBM39, RBM47, RBMS1, RBP1, RBPJ, RCAN3,
RDH13, REC8, REEP6, RESF1, RET, RFFL, RFLNB, RFPL1S, RFX3, RGMB, RGS3, RHBDD2, RHBDF2, RHBDL3, RHOU, RHPN2, RIC8B, RIMKLB, RIMS3, RIN2, RIPOR3, RMST, RNASET2, RND1, RNF114,
RNF152, RNF187, RNF24, ROR1, RPP25, RPP40, RPRM, RPS6, RPS6KA2, RTKN, RTL5, RTN4, RUNX1T1, RYR2, S100A10, SAMD4A, SAMHD1, SATB1, SCD, SCG2, SCML1, SEC24D, SEL1L3, SEMA3A, SEMA4D,
SEMA6D, SEPHS1, SEPTIN3, SERPINB6, SERPINB9, SERPIND1, SERTAD2, SERTAD4, SERTAD4-AS1, SERTM1, SETD4, SETD9, SF1, SFRP2, SGCE, SH3BGRL2, SH3BP4, SH3PXD2A, SHANK2, SHB, SHC1, SHC3, SHD, SHFL, SHISA2,
SHISA3, SHROOM2, SIN3A, SIPA1, SIPA1L1, SIPA1L2, SKAP2, SKIDA1, SKIL, SLC10A3, SLC10A4, SLC13A3, SLC15A2, SLC16A2, SLC16A5, SLC16A9, SLC1A6, SLC22A23, SLC25A20, SLC25A29, SLC26A6, SLC29A1, SLC35F6, SLC37A1, SLC44A1,
SLC5A3, SLC7A5, SLIT2, SMAD6, SMAD7, SMAD9, SMAGP, SMIM43, SMPDL3B, SNAPC1, SNHG12, SNORA16A, SNORA44, SNORA48, SNORA63, SNORA70, SNORD50B, SNORD80, SNRPN, SNX10, SOCS2, SOCS3, SOX3, SP8, SPATA13,
SPOP, SPP1, SPRED2, SPRY4, SPTAN1, SRD5A3, ST3GAL1, ST8SIA3, STK17A, STK36, STRA6, SULF1, SULT1A1, SULT1A2, SULT1A4, SUN2, SURF6, SUSD3, SVIL, SYNE2, SYNJ1, SYT13, SYTL2, TACC2, TAF15,
TAF5L, TAFA4, TAGAP, TAGLN3, TBC1D1, TBC1D16, TBC1D8, TBX3, TCEAL3, TCERG1L, TCF12, TCF7, TCF7L1, TEAD4, TECPR1, TEFM, TEK, TENM4, TENT5A, TENT5B, TERF1, TET1, TFAP2A, TFPI, TGIF1,
THEMIS2, THNSL1, THSD4, THSD7A, THY1, TIAM1, TIGD1, TIMP3, TJP2, TLCD3A, TLCD4, TLK1, TLL2, TLR3, TMEM108, TMEM131L, TMEM132B, TMEM132E, TMEM135, TMEM158, TMEM178A, TMEM200A, TMEM200B, TMEM266, TMEM38B,
TMEM41B, TMEM43, TMEM59L, TMEM63A, TMEM74, TMEM88, TMPRSS2, TMT1A, TNC, TNFRSF21, TNFRSF25, TNFRSF8, TNFSF11, TNRC18, TNS3, TOB1, TOX, TOX2, TOX3, TPM4, TPRA1, TPTE, TRAF4, TRAPPC10, TRH,
TRIB2, TRIM14, TRIM45, TRIO, TRPM3, TRPS1, TSHZ1, TSPAN12, TSPAN18, TSPYL2, TSR1, TTC13, TTC39C, TUBA4A, TUFT1, TYMS, URGCP, USP25, USP36, UST, VASN, VAT1, VAT1L, VAV3, VAX2,
VCL, VENTX, VEPH1, VIM, VPS13A, VPS37B, VSNL1, WDFY1, WDR44, WDR86, WDR90, WFIKKN1, WIPF3, WNT3, WNT5A, WNT5B, WSCD1, YAF2, ZBTB3, ZBTB46, ZC3H12C, ZCCHC10, ZFAND3, ZFHX3, ZFP69B,
ZFR2, ZIC2, ZKSCAN7, ZMIZ1, ZMYND8, ZNF101, ZNF141, ZNF281, ZNF367, ZNF398, ZNF436, ZNF436-AS1, ZNF488, ZNF503, ZNF503-AS2, ZNF639, ZNF703, ZNF704, ZNF721, ZNF740, ZNF767P, ZNF775, ZNF814, ZNF823, ZSCAN10,
ZSCAN2
